Organism: Caenorhabditis elegans
Source: WormEnrichr library Phenotypes WormBase 2018
Set type: genes associated with a phenotype

Genes (13):
- 21ur-15583 (ncRNA)
- aak-2 (5'-AMP-activated protein kinase catalytic subunit alpha-2)
- gpa-3 (Guanine nucleotide-binding protein alpha-3 subunit)
- hif-1 (Hypoxia-inducible factor 1;PAS domain-containing protein)
- ire-1 (Serine/threonine-protein kinase;non-specific serine/threonine protein kinase)
- mdt-15 (Mediator of RNA polymerase II transcription subunit 15)
- pmk-1 (Mitogen-activated protein kinase pmk-1)
- skn-1 (BZIP domain-containing protein;Protein skinhead-1)
- srbc-64 (Serpentine Receptor, class BC (Class B-like))
- srbc-66 (Serpentine Receptor, class BC (Class B-like))
- tir-1 (ADP-ribosyl cyclase/cyclic ADP-ribose hydrolase;NAD(+) hydrolase tir-1;Sterile alpha and TIR motif-containing protein 1)
- tpa-1 (Protein kinase C-like 1)
- vhl-1 (von Hippel-Lindau tumor suppressor homolog)

Set: drug induced gene expression variant WBPhenotype:0001838
